Organism: Mus musculus
Source: Alliance of Genome Resources curated wild-type expression (part 2 of 5)
Aspect: anatomical structure
Further genes annotated only to more specific terms: 399

Genes expressed here, continued:
- Rpp14 (ribonuclease P 14 subunit): (TS22, RNA in situ) PMID:14681479
- Cybb (cytochrome b-245, beta polypeptide): (TS28, RT-PCR)
- Nrsn1 (neurensin 1): (TS23, RNA in situ) PMID:21267068
- Sema5a: (TS28, RT-PCR); (TS22, RNA in situ) PMID:14681479
- Gck: (TS22, RNA in situ) PMID:17626619; (TS28, RT-PCR)
- Pip4k2a: (TS22, RNA in situ) PMID:14681479
- Clic6: (TS27, RT-PCR) PMID:19998061; (TS24, RT-PCR) PMID:19998061; 2 more
- Ndufs7: (TS22, RNA in situ) PMID:14681479
- Arhgap36: (TS23, RNA in situ) PMID:17904117; (TS23, RT-PCR) PMID:17904117
- Pirt: (TS23, RNA in situ) PMID:21267068
- Panx3: (TS28, RT-PCR) PMID:31202927
- Erap1: (TS28, RT-PCR)
- Cacnb3: (TS28, RT-PCR)
- Foxm1: (TS23, immunohistochemistry) PMID:21270518; (TS22, RNA in situ) PMID:14681479
- Lyn: (TS28, RT-PCR)
- Nfia: (TS22, RNA in situ) PMID:14681479
- Ei24: (TS28, RT-PCR)
- Sptan1 (spectrin alpha, non-erythrocytic 1): (TS23, RNA in situ) PMID:21267068
- Igdcc4: (TS23, RNA in situ) PMID:21267068
- Oprk1: (TS25, RNA in situ) PMID:9502813; (TS26, RNA in situ) PMID:9502813
- Ccdc80: (TS24, RNA in situ) PMID:15325258
- Ehmt2: (TS22, RNA in situ) PMID:14681479
- Rest: (TS21, RNA in situ) PMID:7871435
- Atm: (TS22, RNA in situ) PMID:14681479
- Rnf121: (TS28, knock-in reporter) PMID:24194600
- Adamts5: (TS22, RNA in situ) PMID:14681479; (TS28, RT-PCR)
- Zbed4: (TS28, knock-in reporter) PMID:24194600
- Twist1: (TS27, immunohistochemistry) PMID:25446074; (TS19, immunohistochemistry) PMID:25446074; 1 more
- B3gnt3: (TS28, RT-PCR)
- Zfp36l1: (TS28, RT-PCR)
- Pmch: (TS28, knock-in reporter) PMID:24194600
- Dtx2: (TS23, RNA in situ) PMID:21267068
- Trp53inp1: (TS22, RNA in situ) PMID:14681479
- Krt6b: (TS23, RT-PCR) PMID:11118885
- Adcyap1: (TS23, RNA in situ) PMID:21267068
- Plxna3: (TS22, RNA in situ) PMID:14681479
- Ets1: (TS22, RNA in situ) PMID:14681479
- Hey1: (TS25, RT-PCR) PMID:29155305
- Pwp2: (TS22, RNA in situ) PMID:12466854
- Chd7 (chromodomain helicase DNA binding protein 7): (TS22, RNA in situ) PMID:30277262; (TS20, RNA in situ) PMID:16207732; 1 more
- Lep: (TS28, RT-PCR)
- Sqstm1: (TS28, RT-PCR)
- Msto1: (TS22, RNA in situ) PMID:14681479
- Ubxn2a: (TS28, knock-in reporter) PMID:24194600
- Aspn: (TS26, RNA in situ) PMID:11152695
- Glul: (TS22, RNA in situ) PMID:14681479
- Hoxa2: (TS22, RNA in situ) PMID:14681479; (TS23, RNA in situ) PMID:21267068
- Pofut2: (TS22, RNA in situ) PMID:14681479; (TS22, RNA in situ) PMID:12466854
- Taf10: (TS20, RNA in situ) PMID:12773572
- Sulf2: (TS20, RNA in situ) PMID:17593974
- Vti1a: (TS28, knock-in reporter) PMID:24194600
- Spast: (TS28, knock-in reporter) PMID:24194600; (TS22, RNA in situ) PMID:14681479
- Gabrb2: (TS22, RNA in situ) PMID:17953485; (TS22, RNA in situ) PMID:14681479
- Tbk1: (TS22, RNA in situ) PMID:14681479
- Nexn: (TS23, RNA in situ) PMID:21267068
- Acox1: (TS22, RNA in situ) PMID:14681479
- Pmel: (TS22, RNA in situ) PMID:14681479
- Acp5: (TS26, RNA in situ) PMID:10853965
- Idh2 (isocitrate dehydrogenase 2 (NADP+), mitochondrial): (TS22, RNA in situ) PMID:17626619; (TS22, RNA in situ) PMID:14681479; 1 more
- Crbn: (TS28, knock-in reporter) PMID:24194600
- Akap1: (TS24, RNA in situ) PMID:9065479
- Cd81 (CD81 antigen): (TS22, RNA in situ) PMID:14681479
- Akt1: (TS28, RT-PCR)
- 1110006E14Rik: (TS23, RT-PCR) PMID:23832304; (TS23, RNA in situ) PMID:23832304; 1 more
- Mecom (MDS1 and EVI1 complex locus): (TS22, RNA in situ) PMID:14681479
- Cdkn1a (cyclin dependent kinase inhibitor 1A): (TS28, knock-in reporter) PMID:24194600; (TS22, RNA in situ) PMID:14681479; 1 more
- Ndufa10: (TS22, RNA in situ) PMID:14681479
- Gadd45g: (TS22, RNA in situ) PMID:14681479
- Slc23a3: (TS28, RT-PCR)
- Pxn: (TS23, RNA in situ) PMID:21267068
- Cpe: (TS22, RNA in situ) PMID:14681479
- Prdm1: (TS23, immunohistochemistry) PMID:12204275
- Elf4: (TS22, RNA in situ) PMID:14681479
- Atp2a1: (TS28, RT-PCR) PMID:25640239; (TS23, RNA in situ) PMID:21267068
- Sdhd: (TS22, RNA in situ) PMID:14681479; (TS22, RNA in situ) PMID:17626619
- Pbx1: (TS28, RT-PCR) PMID:11335119
- Ntm: (TS22, RNA in situ) PMID:14681479
- Lif: (TS28, RNase protection) PMID:7689430
- Arhgef12: (TS28, knock-in reporter) PMID:24194600
- Ret: (TS28, RT-PCR)
- Grhl2: (TS24, RNA in situ) PMID:16831572; (TS22, RNA in situ) PMID:14681479
- Ip6k1: (TS22, RNA in situ) PMID:14681479
- Fzd1: (TS22, RNA in situ) PMID:14681479; (TS28, RT-PCR)
- Erh: (TS22, RNA in situ) PMID:14681479
- Prelid2: (TS21, RNA in situ) PMID:19847657
- Cst6: (TS28, RT-PCR) PMID:12393798
- Bag4: (TS23, RNA in situ) PMID:21267068
- Galnt5: (TS20, RNA in situ) PMID:11159923; (TS24, RNA in situ) PMID:11159923; 1 more
- Nnat: (TS23, RNA in situ) PMID:21267068
- Plxnb1: (TS22, RNA in situ) PMID:14681479
- Lifr: (TS23, RNA in situ) PMID:21267068
- Map2k2: (TS22, RNA in situ) PMID:14681479
- Pml: (TS28, RT-PCR)
- Rundc3a: (TS23, RNA in situ) PMID:21267068
- Herpud2: (TS28, knock-in reporter) PMID:24194600
- Slc6a11: (TS28, RT-PCR)
- Cd5 (CD5 antigen): (TS28, knock-in reporter) PMID:24194600
- Galnt10: (TS20, RNA in situ) PMID:11159923; (TS24, RNA in situ) PMID:11159923; 2 more
- Ncoa5: (TS28, knock-in reporter) PMID:24194600
- Cntn1: (TS22, RNA in situ) PMID:14681479
- Ypel3: (TS28, knock-in reporter) PMID:24194600
- Stat1: (TS28, RT-PCR)
- Crybb3: (TS28, knock-in reporter) PMID:24194600
- Dlst: (TS22, RNA in situ) PMID:17626619; (TS22, RNA in situ) PMID:14681479
- Alx4: (TS22, RNA in situ) PMID:14681479
- Idh3g: (TS22, RNA in situ) PMID:14681479; (TS22, RNA in situ) PMID:17626619
- Thrsp: (TS22, RNA in situ) PMID:14681479
- Ca11 (carbonic anhydrase 11): (TS22, RNA in situ) PMID:14681479
- Med1: (TS28, RT-PCR) PMID:38690566; (TS22, RT-PCR) PMID:38690566; 2 more
- Des: (TS23, RT-PCR) PMID:10669094; (TS21, RT-PCR) PMID:10669094; 7 more
- Mmp16: (TS28, RT-PCR)
- Med6: (TS22, RT-PCR) PMID:38690566; (TS28, RT-PCR) PMID:38690566; 1 more
- Cstb: (TS22, RNA in situ) PMID:12466854; (TS22, RNA in situ) PMID:14681479
- Gart (phosphoribosylglycinamide formyltransferase): (TS22, RNA in situ) PMID:14681479
- Plpp7: (TS28, RT-PCR) PMID:33514739
- Sostdc1: (TS28, knock-in reporter) PMID:24194600; (TS23, RNA in situ) PMID:21267068
- Cldn4: (TS28, RT-PCR) PMID:20844758
- Ache: (TS28, RT-PCR); (TS23, RNA in situ) PMID:21267068; 1 more
- Krit1: (TS28, knock-in reporter) PMID:24194600
- Lamtor1: (TS28, knock-in reporter) PMID:24194600
- Ankrd11: (TS22, immunohistochemistry) PMID:33996804
- Eya4: (TS20, RNA in situ) PMID:9887327
- Atp6v0d1: (TS28, RT-PCR)
- S1pr4: (TS28, RT-PCR)
- Htr1d: (TS28, RT-PCR)
- Igh-V7183: (TS28, RT-PCR)
- Nr2f2: (TS23, RNA in situ) PMID:21267068; (TS22, RNA in situ) PMID:14681479; 1 more
- Il6ra: (TS28, knock-in reporter) PMID:24194600
- Xpo1: (TS22, RNA in situ) PMID:14681479
- Chodl: (TS22, RNA in situ) PMID:14681479
- Adamts18: (TS28, knock-in reporter) PMID:24194600
- Cdc14a: (TS22, RNA in situ) PMID:14681479
- Htra1: (TS23, RNA in situ) PMID:21267068
- Svop (SV2 related protein): (TS22, RNA in situ) PMID:14681479
- Ca10: (TS22, RNA in situ) PMID:14681479
- Ptgis: (TS22, RNA in situ) PMID:14681479; (TS23, RNA in situ) PMID:21267068
- Gch1: (TS22, RNA in situ) PMID:14681479
- Adra2a: (TS28, knock-in reporter) PMID:24194600
- Snph (syntaphilin): (TS28, knock-in reporter) PMID:24194600
- Tmprss13: (TS28, RT-PCR)
- Ets2: (TS22, RNA in situ) PMID:12466854
- Psmg1: (TS22, RNA in situ) PMID:12466854
- Gne: (TS22, RNA in situ) PMID:14681479
- Slc6a9: (TS28, RT-PCR)
- Map4: (TS21, RNA in situ) PMID:8631255
- Gria1: (TS22, RNA in situ) PMID:17953485; (TS22, RNA in situ) PMID:14681479
- Rb1: (TS23, RNA in situ) PMID:21267068
- Plin4: (TS28, knock-in reporter) PMID:24194600
- Pex14: (TS22, RNA in situ) PMID:14681479
- Tecr: (TS22, RNA in situ) PMID:14681479
- AI606473: (TS22, RNA in situ) PMID:14681479
- Sprr1a: (TS22, RNA in situ) PMID:14681479
- Rnf149: (TS22, RNA in situ) PMID:14681479
- Nr2c2: (TS28, RT-PCR)
- Clrn1: (TS28, knock-in reporter) PMID:24194600
- Get3: (TS23, RNA in situ) PMID:21267068
- Fbln1: (TS21, RNA in situ) PMID:8850569
- Pbx2: (TS28, RT-PCR) PMID:11335119
- Bglap2: (TS25, RT-PCR) PMID:25978185; (TS26, RT-PCR) PMID:25978185; 2 more
- Clk4: (TS28, RT-PCR) PMID:9339371
- Ndel1: (TS22, RNA in situ) PMID:14681479
- Mcl1: (TS28, RT-PCR)
- Otx2: (TS22, RNA in situ) PMID:14681479
- Gabpb1: (TS28, northern) PMID:15656975; (TS28, RT-PCR) PMID:15656975
- Brpf1: (TS22, knock-in reporter) PMID:24646517
- Pex26: (TS28, knock-in reporter) PMID:24194600
- Tnni3: (TS22, RNA in situ) PMID:14681479
- Dcxr: (TS28, knock-in reporter) PMID:24194600
- Ifit1: (TS22, RNA in situ) PMID:14681479
- Ass1: (TS22, RNA in situ) PMID:14681479
- Vdac2: (TS22, RNA in situ) PMID:14681479
- Etv6: (TS22, RNA in situ) PMID:14681479
- Notch4: (TS28, RT-PCR)
- Pcyt2: (TS22, RNA in situ) PMID:14681479
- B4galt1 (UDP-Gal:betaGlcNAc beta 1,4- galactosyltransferase, polypeptide 1): (TS22, RNA in situ) PMID:14681479
- H2-T10: (TS23, RNA in situ) PMID:21267068
- Tubb2a: (TS28, RT-PCR)
- Stat5a: (TS28, RT-PCR)
- Sfrp4 (secreted frizzled-related protein 4): (TS22, RNA in situ) PMID:14681479
- Ca15: (TS22, RNA in situ) PMID:14681479
- Homer2: (TS22, immunohistochemistry) PMID:32070057; (TS22, RNA in situ) PMID:32070057
- Apof (apolipoprotein F): (TS28, knock-in reporter) PMID:24194600
- Tjp1: (TS28, RT-PCR)
- Wnt7b: (TS22, RNA in situ) PMID:14681479; (TS22, RNA in situ) PMID:17953485
- Ppt1: (TS22, RNA in situ) PMID:14681479
- Retreg2: (TS23, RNA in situ) PMID:21267068
- Mtmr2: (TS28, RT-PCR)
- Trp53: (TS28, RT-PCR)
- Fosb: (TS28, knock-in reporter) PMID:24194600
- Gapdh: (TS24, RT-PCR) PMID:19998061; (TS20, RT-PCR) PMID:19998061; 4 more
- Cask: (TS22, RNA in situ) PMID:14681479; (TS28, northern) PMID:9787075
- Elmo3: (TS28, knock-in reporter) PMID:24194600
- Alk: (TS24, immunohistochemistry) PMID:16458083; (TS23, immunohistochemistry) PMID:16458083; 6 more
- Calm3: (TS22, RNA in situ) PMID:14681479
- Pitx3: (TS20, RNA in situ) PMID:9620774; (TS20, RNA in situ) PMID:9371841; 3 more
- Tnrc6a: (TS22, RNA in situ) PMID:14681479
- Gstm2: (TS22, RNA in situ) PMID:14681479
- Ugt2b34: (TS22, RNA in situ) PMID:14681479; (TS23, RNA in situ) PMID:21267068
- Nap1l4: (TS23, RT-PCR) PMID:9618174
- Slc14a1: (TS23, RNA in situ) PMID:21267068
- Sez6l2 (seizure related 6 homolog like 2): (TS23, RNA in situ) PMID:21267068
- Ppp1r14a: (TS25, immunohistochemistry) PMID:19437030
- Mfsd2a: (TS28, knock-in reporter) PMID:24194600
- Fgf4: (TS21, RT-PCR) PMID:26748348; (TS20, RT-PCR) PMID:26748348; 2 more
- Uqcrh (ubiquinol-cytochrome c reductase hinge protein): (TS22, RNA in situ) PMID:14681479
- Traf3ip3: (TS23, RNA in situ) PMID:21267068
- Parp8: (TS23, RNA in situ) PMID:21267068
- Tmem119: (TS28, knock-in reporter) PMID:24194600
- Otx1 (orthodenticle homeobox 1): (TS22, RNA in situ) PMID:14681479; (TS22, RNA in situ) PMID:17953485
- Anxa5: (TS28, RT-PCR)
- Gla: (TS28, RT-PCR)
- Inpp5e: (TS28, knock-in reporter) PMID:24194600
- Mterf4: (TS20, RT-PCR) PMID:22214595; (TS23, RT-PCR) PMID:22214595; 3 more
- Trpc6: (TS28, knock-in reporter) PMID:24194600
- Il2rg: (TS28, RT-PCR)
- Cited2: (TS22, RNA in situ) PMID:14681479
- Snx27: (TS28, knock-in reporter) PMID:24194600
- Atp8a1: (TS28, RT-PCR)
- Copg1: (TS22, RNA in situ) PMID:14681479
- Aldob: (TS22, RNA in situ) PMID:17626619
- Cfap410: (TS22, RNA in situ) PMID:12466854
- Pde8b: (TS22, RNA in situ) PMID:14681479
- AF357428: (TS27, northern) PMID:19264764
- Chd8: (TS22, RNA in situ) PMID:30277262; (TS20, RNA in situ) PMID:30277262
- Kmo: (TS28, knock-in reporter) PMID:24194600
- Thbs4 (thrombospondin 4): (TS28, RT-PCR); (TS23, RNA in situ) PMID:21267068
- Gata5: (TS28, knock-in reporter) PMID:24194600
- Dap3: (TS25, RNA in situ) PMID:11017876
- Ndufa12: (TS22, RNA in situ) PMID:14681479
- AF357359: (TS27, northern) PMID:19264764
- Eva1c: (TS22, RNA in situ) PMID:14681479; (TS22, RNA in situ) PMID:12466854
- Adar: (TS22, RNA in situ) PMID:14681479
- Zfp503: (TS22, RNA in situ) PMID:14681479; (TS20, RNA in situ) PMID:18351672; 1 more
- Kcna1: (TS28, knock-in reporter) PMID:24194600
- Npr3: (TS28, knock-in reporter) PMID:24194600
- Rdh13: (TS22, RNA in situ) PMID:14681479
- Caskin2: (TS28, knock-in reporter) PMID:24194600
- Med12: (TS28, RT-PCR) PMID:38690566; (TS26, RT-PCR) PMID:38690566; 1 more
- Smc1a: (TS22, RNA in situ) PMID:14681479
- Fscn1: (TS28, knock-in reporter) PMID:24194600; (TS20, RNA in situ) PMID:15465486
- Cdca7: (TS22, RNA in situ) PMID:14681479
- Gjb3: (TS28, knock-in reporter) PMID:24194600
- Tcf7l2: (TS22, RNA in situ) PMID:14681479; (TS22, RNA in situ) PMID:17953485
- Jam2: (TS22, RNA in situ) PMID:14681479
- Krt35: (TS26, RT-PCR) PMID:15454262; (TS23, RT-PCR) PMID:15454262; 1 more
- Dkk3: (TS27, RNA in situ) PMID:16195809
- Ttyh1 (tweety family member 1): (TS22, RNA in situ) PMID:17953485; (TS22, RNA in situ) PMID:14681479
- Mat2a: (TS28, knock-in reporter) PMID:24194600
- Ngf: (TS28, RT-PCR)
- Ccndbp1: (TS28, RT-PCR)
- Cdh8 (cadherin 8): (TS22, RNA in situ) PMID:14681479; (TS22, RNA in situ) PMID:17953485
- St3gal1: (TS22, RNA in situ) PMID:14681479
- Hs6st1: (TS22, RNA in situ) PMID:14681479
- G3bp1: (TS22, RNA in situ) PMID:14681479
- Prss8: (TS28, RT-PCR) PMID:20152175
- Mt4: (TS28, northern) PMID:8720110
- Atrn: (TS28, knock-in reporter) PMID:24194600
- Elavl2 (ELAV like RNA binding protein 2): (TS23, RNA in situ) PMID:21267068; (TS28, RT-PCR)
- Hspg2: (TS19, immunohistochemistry) PMID:10352025; (TS28, RT-PCR)
- Dlx3: (TS22, RNA in situ) PMID:14681479
- Aass: (TS22, RNA in situ) PMID:14681479
- Bcl2l1: (TS28, RT-PCR)
- Coxfa4l2: (TS22, RNA in situ) PMID:14681479
- Sox15: (TS28, RT-PCR)
- Hk2: (TS22, RNA in situ) PMID:14681479; (TS22, RNA in situ) PMID:17626619
- Cfap68: (TS28, knock-in reporter) PMID:24194600
- Glud1 (glutamate dehydrogenase 1): (TS22, RNA in situ) PMID:14681479
- Sod1 (superoxide dismutase 1, soluble): (TS20, RNA in situ) PMID:17786570; (TS22, RNA in situ) PMID:12466854; 1 more
- Hspa5: (TS28, RT-PCR)
- Smpx: (TS22, RNA in situ) PMID:14681479; (TS23, RT-PCR) PMID:17904117
- Grb2: (TS25, RNA in situ) PMID:7689150; (TS28, RT-PCR); 1 more
- Prkar2a (protein kinase, cAMP dependent regulatory, type II alpha): (TS28, RT-PCR)
- Peli1: (TS28, knock-in reporter) PMID:24194600
- Th: (TS22, RNA in situ) PMID:14681479
- Nr1h3: (TS28, knock-in reporter) PMID:24194600
- Gdnf: (TS28, RT-PCR)
- Gata3: (TS22, RNA in situ) PMID:14681479
- Fastkd5: (TS23, RNA in situ) PMID:21267068
- Taco1: (TS23, RNA in situ) PMID:21267068
- Gpr65: (TS28, RT-PCR)
- Inpp5b: (TS22, RNA in situ) PMID:14681479
- Egf: (TS28, RT-PCR)
- Timp2: (TS20, RNA in situ) PMID:9285822
- Gmppb: (TS22, RNA in situ) PMID:14681479
- Vim: (TS23, RNA in situ) PMID:7720210; (TS20, RT-PCR) PMID:19998061; 2 more
- Prmt2: (TS22, RNA in situ) PMID:14681479
- Tab2: (TS22, RNA in situ) PMID:14681479
- Vldlr: (TS22, RNA in situ) PMID:14681479
- Capn6: (TS19, RNA in situ) PMID:10559499; (TS22, western) PMID:23935533; 2 more
- Mas1: (TS28, RNase protection) PMID:11798184; (TS27, RT-PCR) PMID:7894489
- Drd4: (TS28, RT-PCR)
- Pnrc1: (TS22, RNA in situ) PMID:14681479
- 9130024F11Rik: (TS22, RNA in situ) PMID:14681479; (TS22, RNA in situ) PMID:17953485
- Notum: (TS20, RNA in situ) PMID:35831953
- Adcy9: (TS22, RNA in situ) PMID:14681479
- Tgfa: (TS28, RT-PCR)
- Lgi4: (TS28, knock-in reporter) PMID:24194600
- Col18a1: (TS22, RNA in situ) PMID:14681479; (TS23, RNA in situ) PMID:21267068
- Cryzl1: (TS22, RNA in situ) PMID:14681479
- Dbx1: (TS23, RNA in situ) PMID:21267068
- Peg3: (TS21, RNA in situ) PMID:10704281; (TS20, RNA in situ) PMID:9502736; 1 more
- Lmo2 (LIM domain only 2): (TS22, RNA in situ) PMID:14681479
- Dag1: (TS28, RT-PCR)
- Rbbp6: (TS21, immunohistochemistry) PMID:38200098
- Cdh11: (TS19, RT-PCR) PMID:19998061; (TS22, RNA in situ) PMID:14681479; 1 more
- Neo1: (TS22, RNA in situ) PMID:14681479
- E2f3 (E2F transcription factor 3): (TS20, western) PMID:10853823; (TS28, western) PMID:10853823; 1 more
- Tlx1: (TS22, RNA in situ) PMID:14681479; (TS23, RNA in situ) PMID:21267068
- Dad1: (TS28, RT-PCR)
- Aprt: (TS22, RNA in situ) PMID:14681479
- Akr1b8: (TS22, RNA in situ) PMID:14681479
- Tubb5: (TS28, RT-PCR)
- Sox6: (TS28, RT-PCR)
- Gprc5d: (TS28, RT-PCR) PMID:15677768
- Pla2g10: (TS22, RNA in situ) PMID:14681479
- Cdca4: (TS20, RNA in situ) PMID:16546331; (TS21, RNA in situ) PMID:16546331; 1 more
- Ccnd1 (cyclin D1): (TS20, RNA in situ) PMID:7664341; (TS28, RT-PCR)
- Gatm: (TS22, RNA in situ) PMID:14681479
- Calm2: (TS22, RNA in situ) PMID:14681479
- Slc25a25: (TS28, knock-in reporter) PMID:24194600
- Pds5a: (TS22, RNA in situ) PMID:14681479
- Dusp16 (dual specificity phosphatase 16): (TS22, RNA in situ) PMID:14681479
- Gpx3: (TS22, RNA in situ) PMID:14681479
- Pcsk1n (proprotein convertase subtilisin/kexin type 1 inhibitor): (TS22, RNA in situ) PMID:14681479
- Myh1: (TS23, RT-PCR) PMID:17904117; (TS28, RT-PCR)
- Celf1 (CUGBP, Elav-like family member 1): (TS22, RT-PCR) PMID:27512039; (TS22, RNA in situ) PMID:23468433
- Scn11a: (TS28, RT-PCR)
- Syne3: (TS28, knock-in reporter) PMID:24194600
- Matcap2: (TS28, knock-in reporter) PMID:24194600
- Adcy7: (TS22, RNA in situ) PMID:14681479; (TS28, RT-PCR)
- Mettl28: (TS28, knock-in reporter) PMID:24194600
- Glipr2: (TS23, RNA in situ) PMID:21267068
- Tgif1: (TS23, RNA in situ) PMID:8901052
- Ror1: (TS22, RNA in situ) PMID:14681479
- Ppard: (TS28, RT-PCR)
- Ube2g2: (TS22, RNA in situ) PMID:14681479
- Tmeff1 (transmembrane protein with EGF-like and two follistatin-like domains 1): (TS22, RNA in situ) PMID:14681479
- H13: (TS22, RNA in situ) PMID:12972007; (TS20, RNA in situ) PMID:24063864; 5 more
- Dlx5 (distal-less homeobox 5): (TS22, RNA in situ) PMID:14681479
- Pdgfa: (TS28, RT-PCR)
- Esco2: (TS22, RNA in situ) PMID:14681479
- Ppm1f: (TS28, RT-PCR)
- Armcx3: (TS23, RNA in situ) PMID:21267068
- Esr1: (TS22, RNA in situ) PMID:14681479
- Retsat (retinol saturase (all trans retinol 13,14 reductase)): (TS28, knock-in reporter) PMID:24194600
- Crmp1: (TS23, RNA in situ) PMID:21267068
- Tkt: (TS22, RNA in situ) PMID:14681479
- Lce3c: (TS28, RT-PCR) PMID:15454262; (TS23, RT-PCR) PMID:15454262; 1 more
- Klf4: (TS25, RNA in situ) PMID:10767086
- Epcam: (TS22, RNA in situ) PMID:14681479
- Abcc9: (TS22, RNA in situ) PMID:14681479
- Abracl: (TS22, RNA in situ) PMID:14681479
- Ahnak: (TS20, RNA in situ) PMID:11284963
- Cmklr1: (TS22, immunohistochemistry) PMID:19996735; (TS28, RNA in situ) PMID:9144535; 2 more
- Patz1: (TS28, knock-in reporter) PMID:24194600; (TS22, RNA in situ) PMID:14681479
- Pon3: (TS28, RT-PCR)
- Gnpat: (TS22, RNA in situ) PMID:14681479
- Cpt2: (TS22, RNA in situ) PMID:14681479
- Rasgrp4: (TS28, immunohistochemistry) PMID:12817022
- Cacna1c: (TS28, RT-PCR)
- Lpl: (TS22, RNA in situ) PMID:14681479
- Prr15l (proline rich 15-like): (TS28, knock-in reporter) PMID:24194600
- Vcan: (TS20, RT-PCR) PMID:19998061; (TS19, RT-PCR) PMID:19998061
- Sem1: (TS22, RNA in situ) PMID:14681479; (TS28, RT-PCR)
- Sf3b4: (TS20, RNA in situ) PMID:31900962
- Irgm1: (TS28, RT-PCR)
- Dbt: (TS22, RNA in situ) PMID:14681479
- Map3k7cl: (TS22, RNA in situ) PMID:12466854; (TS22, RNA in situ) PMID:14681479
- Tspan32: (TS27, RT-PCR) PMID:10915772
- Zfp111: (TS28, knock-in reporter) PMID:24194600
- Cnot6: (TS22, RNA in situ) PMID:14681479
- Glrb: (TS22, RNA in situ) PMID:14681479
- Ubr2: (TS28, knock-in reporter) PMID:24194600
- Qpct: (TS23, RNA in situ) PMID:26447138; (TS23, RT-PCR) PMID:26447138
- Tfap4: (TS28, knock-in reporter) PMID:24194600
- Apc: (TS28, RT-PCR)
- Braf: (TS28, RT-PCR)
- Med16: (TS22, RT-PCR) PMID:38690566; (TS28, RT-PCR) PMID:38690566; 1 more
- Tox3: (TS23, RNA in situ) PMID:21267068
- Eef1b2 (eukaryotic translation elongation factor 1 beta 2): (TS28, RT-PCR) PMID:24589776; (TS27, RT-PCR) PMID:24589776
- B3gat2: (TS22, RNA in situ) PMID:14681479
- Negr1: (TS22, RNA in situ) PMID:14681479
- Prdx3: (TS28, RT-PCR)
- Ptch2: (TS28, RT-PCR)
- Plcl2: (TS22, RNA in situ) PMID:14681479
- Cdk1: (TS22, RNA in situ) PMID:14681479
- Tmem184b: (TS28, knock-in reporter) PMID:24194600
- Ogt: (TS22, RNA in situ) PMID:14681479
- Tomm6: (TS28, knock-in reporter) PMID:24194600
- Col8a1: (TS23, RNA in situ) PMID:21267068; (TS28, knock-in reporter) PMID:24194600
- Ldb3: (TS23, RT-PCR) PMID:17904117; (TS22, RNA in situ) PMID:14681479
- Alas2: (TS28, RT-PCR)
- Aldh1a3: (TS22, RNA in situ) PMID:14681479
- Bub1b: (TS22, RNA in situ) PMID:14681479
- Cdh2: (TS22, RNA in situ) PMID:14681479; (TS21, RNA in situ) PMID:29524576; 1 more
- Cdh1: (TS28, RT-PCR); (TS28, immunohistochemistry) PMID:8821035; 2 more
- Slit2: (TS23, RNA in situ) PMID:10433822; (TS21, RNA in situ) PMID:10349621; 1 more
- S100b: (TS22, RNA in situ) PMID:14681479
- E2f5: (TS20, western) PMID:10853823; (TS28, western) PMID:10853823
- Ptpn18: (TS28, RT-PCR)
- Rbp4: (TS28, knock-in reporter) PMID:24194600
- Ptma: (TS28, knock-in reporter) PMID:24194600
- Ndufv3: (TS22, RNA in situ) PMID:12466854
- Plcb4: (TS22, RNA in situ) PMID:14681479; (TS28, knock-in reporter) PMID:24194600
- Dixdc1: (TS19, RNA in situ) PMID:16378754; (TS20, RNA in situ) PMID:16378754
- Ckmt2 (creatine kinase, mitochondrial 2): (TS23, RT-PCR) PMID:17904117
- Prkar1a: (TS24, RNA in situ) PMID:9065479
- Clca2: (TS28, RT-PCR)
- Sema3a (sema domain, immunoglobulin domain (Ig), short basic domain, secreted, (semaphorin) 3A): (TS22, RNA in situ) PMID:14681479; (TS20, knock-in reporter) PMID:9331345
- Nudt2: (TS22, RNA in situ) PMID:14681479
- Galnt2: (TS22, RNA in situ) PMID:11159923; (TS20, RNA in situ) PMID:11159923; 1 more
- Pknox1: (TS22, RNA in situ) PMID:12466854
- Dnajc2 (DnaJ heat shock protein family (Hsp40) member C2): (TS28, RT-PCR)
- Fgf17: (TS21, RT-PCR) PMID:26748348; (TS20, RT-PCR) PMID:26748348; 2 more
- Podn: (TS23, RNA in situ) PMID:21267068
- Aco1: (TS22, RNA in situ) PMID:14681479; (TS22, RNA in situ) PMID:17626619
- Mir27b: (TS20, RNA in situ) PMID:27471470
- Actr10: (TS22, RNA in situ) PMID:14681479
- Twsg1: (TS28, RT-PCR)
- Scn9a: (TS28, RT-PCR); (TS28, knock-in reporter)
- Eps8: (TS20, RNA in situ) PMID:7566980; (TS24, RNA in situ) PMID:7566980
- Bcar1: (TS28, RT-PCR)
- Dpm3: (TS28, knock-in reporter) PMID:24194600
- Slc39a7 (solute carrier family 39 (zinc transporter), member 7): (TS28, knock-in reporter) PMID:24194600
- Xrcc1: (TS28, RT-PCR)
- Lmbr1l (limb region 1 like): (TS28, RT-PCR)
- Psmc1: (TS28, RT-PCR)
- Dpyd: (TS22, RNA in situ) PMID:14681479
- Odc1: (TS22, RNA in situ) PMID:14681479
- Mybpc3: (TS22, RNA in situ) PMID:14681479
- Tomm70a: (TS22, RNA in situ) PMID:14681479
- Epha3: (TS23, RNA in situ) PMID:21267068; (TS22, RNA in situ) PMID:25073978; 3 more
- Dio3: (TS27, RT-PCR) PMID:19264764; (TS22, RNA in situ) PMID:14681479; 2 more
- Tnnc1: (TS25, RT-PCR) PMID:10669094; (TS27, RT-PCR) PMID:10669094; 3 more
- Ak2: (TS22, RNA in situ) PMID:14681479; (TS28, RT-PCR)
- Dkk4: (TS22, RNA in situ) PMID:14681479
- Cxcr2: (TS22, immunohistochemistry) PMID:11444905
- Hipk2: (TS22, RNA in situ) PMID:14681479
- Prepl: (TS23, RNA in situ) PMID:21267068
- Phc3: (TS28, knock-in reporter) PMID:24194600
- Spag1: (TS28, northern) PMID:10527845
- Arg2: (TS22, RNA in situ) PMID:14681479
- Cdo1: (TS22, RNA in situ) PMID:14681479
- Mest: (TS20, RNA in situ) PMID:9502736; (TS20, RNA in situ) PMID:7550314; 2 more
- Myom2 (myomesin 2): (TS23, RT-PCR) PMID:17904117
- Pck2: (TS22, RNA in situ) PMID:14681479
- Fhl1: (TS23, RNA in situ) PMID:21267068; (TS22, RNA in situ) PMID:14681479
- Oaz1: (TS28, RT-PCR)
- Cep83: (TS23, RNA in situ) PMID:21267068
- Prkaca: (TS28, RT-PCR); (TS22, RNA in situ) PMID:14681479
- Acaca: (TS22, RNA in situ) PMID:14681479
- Ocln: (TS22, RNA in situ) PMID:14681479; (TS28, RT-PCR)
- Col6a2: (TS28, knock-in reporter) PMID:24194600
- Arap1: (TS28, knock-in reporter) PMID:24194600
- Urod: (TS22, RNA in situ) PMID:14681479
- Chrng: (TS23, RT-PCR) PMID:11926244; (TS18, RT-PCR) PMID:11926244; 4 more
- Mdk: (TS22, RNA in situ) PMID:14681479; (TS21, RNA in situ) PMID:7867507
- Ewsr1: (TS20, RT-PCR) PMID:19998061; (TS19, RT-PCR) PMID:19998061
- Atp5pd: (TS22, RNA in situ) PMID:14681479
- Hprt1 (hypoxanthine phosphoribosyltransferase 1): (TS22, RNA in situ) PMID:14681479
- Igtp: (TS22, RNA in situ) PMID:14681479
- Lmo1: (TS22, RNA in situ) PMID:14681479
- Entpd3: (TS22, RNA in situ) PMID:14681479
- Agtr2: (TS22, RNA in situ) PMID:7731139; (TS20, RNA in situ) PMID:7731139
- Popdc1: (TS28, knock-in reporter) PMID:24194600
- Aldoa: (TS22, RNA in situ) PMID:14681479; (TS22, RNA in situ) PMID:17626619
- Cd34: (TS23, RNA in situ) PMID:21267068
- Marchf3: (TS28, knock-in reporter) PMID:24194600
- Htr2b: (TS28, RT-PCR)
- Krt5: (TS28, knock-in reporter) PMID:24194600
- Myoz1: (TS23, RT-PCR) PMID:17904117; (TS23, RNA in situ) PMID:17904117
- Clcf1: (TS26, RT-PCR) PMID:15683542; (TS24, RT-PCR) PMID:15683542
- Pde4d: (TS23, RT-PCR) PMID:24220334; (TS23, RNA in situ) PMID:24220334; 2 more
- Gpr151: (TS28, RT-PCR)
- Cbr2: (TS22, RNA in situ) PMID:14681479
- Lrrc3: (TS22, RNA in situ) PMID:14681479
- Acat2: (TS22, RNA in situ) PMID:14681479
- Eef1a1: (TS28, RT-PCR)
- Stat5b: (TS28, RT-PCR)
- Rsph1: (TS22, RNA in situ) PMID:14681479
- Adcyap1r1: (TS28, knock-in reporter) PMID:24194600; (TS23, RNA in situ) PMID:21267068
- Sfn: (TS22, RNA in situ) PMID:14681479
- Med26: (TS22, RT-PCR) PMID:38690566; (TS26, RT-PCR) PMID:38690566; 1 more
- Zcchc12: (TS23, RNA in situ) PMID:21267068
- Rnf144b: (TS23, RNA in situ) PMID:21267068
- Bhlhe41: (TS24, immunohistochemistry) PMID:25446074; (TS27, immunohistochemistry) PMID:25446074; 2 more
- Gpc6: (TS21, RNA in situ) PMID:10480909
- Skil: (TS28, RNase protection) PMID:8834472
- Gcdh: (TS28, RT-PCR)
- Dab1: (TS22, RNA in situ) PMID:14681479
- Cd44: (TS28, RT-PCR)
- Spry4: (TS23, RNA in situ) PMID:21267068
- Prrx1: (TS28, northern) PMID:11747080; (TS22, RNA in situ) PMID:14681479; 2 more
- Gpx8: (TS22, RNA in situ) PMID:14681479
- Atp6v1b1: (TS28, knock-in reporter) PMID:24194600
- Ppbp: (TS28, knock-in reporter) PMID:24194600
- Mex3b: (TS28, knock-in reporter) PMID:24194600
- Asprv1: (TS28, RT-PCR) PMID:16837463
- Arpp21: (TS23, RNA in situ) PMID:21267068
- Plod1: (TS22, RNA in situ) PMID:14681479
- Gclc: (TS22, RNA in situ) PMID:14681479
- Cd248: (TS22, knock-in reporter) PMID:21402174; (TS28, knock-in reporter) PMID:24194600
- Chrna7: (TS23, RNA in situ) PMID:21267068
- Mgat4a: (TS22, RNA in situ) PMID:14681479
- Gpld1: (TS28, knock-in reporter) PMID:24194600; (TS22, RNA in situ) PMID:14681479
- Ghitm: (TS22, RNA in situ) PMID:14681479
- Papola: (TS22, RNA in situ) PMID:14681479
- Sv2b (synaptic vesicle glycoprotein 2b): (TS22, RNA in situ) PMID:14681479
- Ifrd2: (TS20, RNA in situ) PMID:9722946
- Dbn1: (TS28, knock-in reporter) PMID:24194600
- Adamts1: (TS22, RNA in situ) PMID:12466854; (TS22, RNA in situ) PMID:14681479
- Arl10: (TS28, knock-in reporter) PMID:24194600
- Slk: (TS22, immunohistochemistry) PMID:12480135
- Pcp4: (TS22, RNA in situ) PMID:14681479
- Jarid2: (TS22, RNA in situ) PMID:14681479
- Galnt1: (TS20, RNA in situ) PMID:11159923; (TS24, RNA in situ) PMID:11159923; 3 more
- Pnck: (TS22, RNA in situ) PMID:14681479; (TS22, RNA in situ) PMID:17953485

Structure: tongue
Identifier: EMAPA:17185
Parent terms: part of pharynx; part of gustatory system
Child terms with annotated genes: lingual swelling (12); occipital myotome (6); tongue epithelium (295); tongue mesenchyme (116); tongue muscle (453); intermolar eminence (13); median fibrous septum (1); frenulum (12); tongue papillae (90); taste bud (24); tongue vascular element (3); tongue papillary placode (11); tongue anterior part (9)
